Organism: Homo sapiens
Source: HGNC gene groups

Members (6):
- GPC4 (glypican 4)
- GPC1 (glypican 1)
- GPC2 (glypican 2)
- GPC6 (glypican 6)
- GPC3 (glypican 3)
- GPC5 (glypican 5)

Gene group: Glypicans (GPC)
Glypicans constitute one of the two major families of heparan sulfate proteoglycans, with the other major family being syndecans. Six glypicans have been identified in mammals, and are referred to as GPC1 through GPC6.
Identifier: HGNC group 572
Parent terms: subgroup of Proteoglycans
